Flunarizine
Homo sapiens, Harmonizome dataset HMDB Metabolites of Enzymes

Link: http://www.hmdb.ca/metabolites/HMDB15589
Set type: metabolite
Association: protein-metabolite associations by manual literature curation
Measurement: association by literature curation

Genes (11):
- CACNA1G (calcium voltage-gated channel subunit alpha1 G)
- CYP2A6 (cytochrome P450 family 2 subfamily A member 6)
- CACNA1I (calcium voltage-gated channel subunit alpha1 I)
- CYP2D6 (cytochrome P450 family 2 subfamily D member 6 (gene/pseudogene))
- CYP2C9 (cytochrome P450 family 2 subfamily C member 9)
- HRH1 (histamine receptor H1)
- CYP2B6 (cytochrome P450 family 2 subfamily B member 6)
- CACNA1H (calcium voltage-gated channel subunit alpha1 H)
- CYP1A1 (cytochrome P450 family 1 subfamily A member 1)
- CALM1 (calmodulin 1)
- CYP1A2 (cytochrome P450 family 1 subfamily A member 2)
